ABalaappppap
Caenorhabditis elegans, WormBase anatomy annotations

embryonic cell

Identifier: WBbt:0005900
Parent terms: is a apoptotic cell; is a embryonic cell

Genes expressed here (3):
- elt-6 (Transcription factor elt-6): WBPaper00004833
- egl-18 (Putative transcription factor egl-18): WBPaper00004833
- hcp-3 (Histone H3-like centromeric protein hcp-3): uncertain, WBPaper00005281
